# shikimate metabolic process

Organism: Arabidopsis thaliana
Source: Gene Ontology annotations
Aspect: biological process
Evidence codes: IBA biological aspect of ancestor; IDA direct assay; IEA electronic annotation

The chemical reactions and pathways involving shikimate, (3R,4S,5R)--3,4,5-trihydroxycyclohex-1-ene-1-carboxylate, the anion of shikimic acid. It is an important intermediate in the biosynthesis of aromatic amino acids.

Genes annotated directly (4):
- AT1G15710 (prephenate dehydrogenase family protein): involved in, IDA PMID:12354106
- MEE32 (dehydroquinate dehydratase, putative / shikimate dehydrogenase): acts upstream of or within, IDA PMID:16784230 | involved in, IEA; IBA
- SK1 (shikimate kinase 1): acts upstream of or within, IDA PMID:19057671 | involved in, IEA
- SK2 (shikimate kinase 2): acts upstream of or within, IDA PMID:19057671 | involved in, IDA PMID:19057671; IEA

Identifier: GO:0019632
Synonyms: shikimate metabolism
Parent terms: is a monocarboxylic acid metabolic process
